SNU-C5
Homo sapiens, Enrichr library DepMap WG CRISPR Screens Sanger CellLines 2019

Set type: genes whose CRISPR knockout reduces the fitness of a cancer cell line
Resource: https://depmap.org/

Genes (338):
VPS35, MED12, ING3, SUCLA2, COG8, HSP90B1, GTF3C5, ARFRP1, DHX33, MYH9, PPP1CA, TSEN2, SASS6, NAMPT, NSMCE4A, TTF1, PRRC2A, COPS3, YY1, TRAIP, USP36, ARHGAP11A, PFAS, CLINT1, RPL10,
UTP23, HNRNPM, CCAR1, ZCRB1, TMEM167A, DLST, NSMCE2, SINHCAF, RIMBP3B, NOP9, H3C15, INTS12, TAF8, RBSN, PPIL1, FAM204A, SCGB1C1, AZI2, SCAF11, EIF4H, RIC1, SPRYD4, SPMIP10, SEC16A, PAF1,
ZFP14, SUPT4H1, DNM1L, CBX3, VPS52, RAB10, PDE4DIP, MAPK1, HBS1L, WDR48, GNAQ, UBE2D2, DROSHA, DNAJA1, SLC7A5, QRSL1, GEMIN2, PTMS, RNF40, HNRNPA1, UQCRH, HUS1, AGAP6, KDELR3, TAF2,
TELO2, ZC3H18, NHLRC2, RBM10, MTHFD1, NRBF2, MT1H, EIF4G1, LIG1, NUP58, OLA1, GML, TIMM17A, EXOC2, ANGPTL3, CYCS, TACC3, NXT1, ACLY, MRPS31, CCDC107, KXD1, DPPA3, GTF2IRD2B, TPRKB,
CFLAR, PTPN20, TIPARP, ESCO2, CDCA5, STARD7, LYRM2, CFL1, PRKAA2, PNISR, IGLON5, WAC, NSMCE3, C2orf76, TAS2R43, PRKAG1, PIK3C3, MCTS1, SLC25A38, VPS13D, THG1L, CENPT, WDR24, C1orf87, H2BC18,
H3-3B, SPRR2G, DPAGT1, VPS72, PPP6R3, PPIE, XPO5, SRP14, TCERG1, ZMAT5, ASH2L, DNAJC11, KRT8, MRGBP, CEP192, LENG1, PIK3R4, UQCRB, RAB28, KDM8, JTB, DOHH, POLR2M, FAM50A, ACTR1A,
FNBP1, RPRD1B, TRAPPC13, MED24, DDX1, PRDX3, MAU2, TIMM23, RBM48, KRTAP9-2, WDR83, WDR7, RWDD4, TPI1, PFN1, TUBE1, FPGS, SKAP2, RTTN, NFYB, S100G, GLS, ATAD5, PTP4A1, TSEN34,
GSK3B, RTCB, ISCA1, RNF8, H2BC21, MMS19, YEATS4, RFK, TBP, CTAG1B, LCE5A, EEF1G, SDHB, LGALS9, ZNF148, NOP53, OGDH, IDH3A, MED26, NDUFB10, CCDC12, TMX2, E4F1, DIS3, METAP1,
AMD1, LARP7, WDR46, GPATCH8, CCNC, VTI1B, CCDC86, KRT86, SDHD, TOE1, STIL, KDM2A, NSMCE1, COX20, VPS29, FTSJ3, GAGE12H, ARMC10, KRT81, PDCL2, USP12, EIF4G2, CHCHD3, DEFB128, UVRAG,
HNRNPF, MRPL17, ZNF107, DHPS, DIDO1, WRN, YWHAE, DDX51, RBM18, CMTR1, TVP23C-CDRT4, PELO, SLC25A40, SLC4A7, TOR1AIP2, LUC7L2, MPHOSPH6, IFNL2, ENO1, VPS37A, TSEN15, PLA2G10, GBP5, EXOC5, PRRC1,
CNOT9, TBL1XR1, BRAF, NOC3L, ZNHIT6, SELENOK, KRTAP5-8, RDM1, ZNF98, NOC4L, RAB6A, METTL1, METTL15, ORC5, AHCY, PHGR1, SNAP23, CWF19L2, BNIP3, GPATCH1, IPO7, TIMM22, MICOS10, ZNF730, XRCC3,
NDE1, HMGB3, DEFB103B, PTPA, EXOSC10, CLASRP, TCEAL7, TUBB4B, TRIM49, ZNF486, NT5C3A, RUMY4, HSPD1, ELOF1, DNAJC9, SNRNP48, HEPN1, INTS5, NEK2, ERCC6-PGBD3, THAP11, LLPH, FZR1, TUBG2, WNK1,
TBCE, CENATAC, MED29, UROD, ZNF596, RNASEK, MRPL58, COIL, MRPS5, KANSL1, LEMD2, DZIP3, NUMA1, PRPF39, NDOR1, BUD13, CAB39, GRAMD1C, BORA, TEDC1, LYRM7, IMPDH2, TRPM7, FNTB, ZNF143,
CDK2, CCDC174, TLK2, RIF1, SNRPC, HIGD1A, NOTCH2NLA, SKA3, COXFA4, RPL29, RBM28, TAX1BP3, NOLC1
